Organism: Mus musculus
Source: miEAA, GO Annotations indirect mature

microRNAs (5):
- mmu-miR-132-3p
- mmu-miR-204-5p
- mmu-miR-212-3p
- mmu-miR-21a-5p
- mmu-miR-320-3p

microRNA set: cellular response to cell-matrix adhesion (GO:0071460)
